Organism: Homo sapiens
Source: Harmonizome dataset HMDB Metabolites of Enzymes
Set type: metabolite
Association: protein-metabolite associations by manual literature curation
Measurement: association by literature curation

Genes (34):
APOA1, APOA4, APOA5, APOB, APOC3, APOE, CD36, CEL, CES1, CETP, CPT1A, CPT1B, CPT2, DGAT1, DGAT2, LIPA, LIPC, LIPE, LIPF, LIPG, LPL, MGLL, MOGAT1, MOGAT2, MOGAT3,
MTTP, P4HB, PLB1, PNLIP, PNLIPRP1, PNLIPRP2, PNPLA3, PNPLA4, SLC27A1

Gene list: TG(15:0/20:3n6/18:3(6Z,9Z,12Z))
Link: http://www.hmdb.ca/metabolites/HMDB43497
